# positive regulation of protein insertion into mitochondrial outer membrane (GO:1903638)

Organism: Homo sapiens
Source: miEAA, GO Annotations indirect mature

microRNAs (2):
hsa-miR-615-3p, hsa-miR-186-5p
